# Cranium bifidum occultum

Organism: Homo sapiens
Source: Human Phenotype Ontology gene annotations

Cranium bifidum occultum, also known as Catlin mark, is a congenital midline skull defect presenting as an enlarged posterior fontanelle in the upper posterior angle of the parietal bone close to the intersection of the sagittal and lambdoid sutures. Cranium bifidum occultum occurs due to a defect in intramembranous ossification, a process through which skull bones (frontal, parietal, squamous temporal and occipital bones superior to the mendosal suture) ossify under a vascularized membrane toward the midline to cover the brain. Unlike cranium bifidum cysticum, cranium bifidum occultum does not have herniation of intracranial contents. As the skull grows, the midline cranium bifidum occultum defect is separated into bilateral enlarged parietal foramina (EPF) by a midline osseous bridge.

Genes with this phenotype in their diseases (3):
- ALX3 (ALX homeobox 3): frontorhiny (OMIM:136760); Frontorhiny (ORPHA:391474, frequent)
- MSX2 (msh homeobox 2): parietal foramina 1 (OMIM:168500)
- ALX1 (ALX homeobox 1): Frontonasal dysplasia-severe microphthalmia-severe facial clefting syndrome (ORPHA:306542, occasional)

Identifier: HP:0004423
Parent terms: is a Encephalocele
